Transcription factor: MAFA (MAF bZIP transcription factor A)
Species: Homo sapiens
Database: ChEA3 tissue library, urinary
Content: genes co-expressed with the factor in samples of this tissue

Co-expressed genes (300):
GRID1, EIF4BP7, GPS2P1, RNF103-CHMP3, AC022182.2, RP11-364L4.1, TMIE, RP11-651P23.4, BNIP3P1, TIMCCP1, ZKSCAN4, NT5C1A, CTB-52I2.4, TMPOP2, SLITRK3, SHISAL2B, PAQR9, RRM2P3, GOLM2P1, NCOR1P1, MEIOSIN, EEF1A1P7, PSAPL1, DHX9P1, RPL24P4,
ABCG4, AC091654.7, PTMAP2, CTC-756D1.1, LDHAP7, NPM1P6, ARL2BPP2, RPL7AP66, KLHL32, POTEJ, RPL5P29, RPS4XP3, RP11-585F1.8, RBM8B, RP11-110J1.2, RP11-37J13.1, EEF1GP3, RP11-51O6.1, COX11P1, PGAM1P2, RP11-78H18.2, RP11-329A14.2, AKAP17BP, UBE2NL, ELL2P1,
UQCRFS1P1, RP11-434I12.5, GOT2P2, AC005795.1, H2BC26, RP11-746M1.8, WASF4P, DPH3P1, NACA3P, RP11-411B10.5, RPS17P2, RP11-386M24.4, PLEKHA3P1, EIF3LP3, EIF4A1P10, AC108039.1, AC002056.3, UBBP4, NUCKS1P1, UBBP1, HPCA, CTA-714B7.4, RPLP1P11, RANP3, RP11-514O12.4,
CTD-2200P10.1, HNRNPH1P3, GRK6P1, SEPTIN7P8, AC079305.5, RP11-305L7.5, HMGB1P12, RPS8P3, RP11-343B5.1, TRIM34, RPL34P33, RP11-161H23.10, ALKBH5, ST13P18, ISCA1P1, RP11-396C23.3, VTI1BP1, HNRNPA1P18, RP11-92C4.4, MSNP1, AC017079.3, AD000091.3, RP11-313E4.1, HNRNPA3P2, HSP90AA6P,
AC111200.7, CTNNA1P1, RP6-218J18.2, RP11-350E12.5, FKBP1C, RP11-126D17.1, RP11-385M4.2, CTC-512J14.7, BIRC8, HSPA1L, RP1-146I3.1, PTMAP8, RP5-837J1.1, RP11-157J24.1, RP11-549B18.3, EEF1A1P27, STK24P1, BTF3L4P3, RP11-214N15.5, AC114755.4, EEF1B2P2, RP11-166J22.1, AC068137.13, RPL7AP38, ANP32BP3,
RP11-229A12.2, SERBP1P6, RP11-286H14.4, ANKRD13C, RP11-129H15.4, RP11-567G24.1, RP11-58A17.2, RPL29P24, RP11-641A6.5, CTC-448F2.3, DNAJB1P1, AC009502.1, RP1-136J15.5, AC083862.6, SUB1P1, YBX1P1, RP11-672L10.5, NPM1P43, RP11-481K9.4, ALDOAP2, H3-5, RPL17P51, RP11-23F23.3, UBBP3, RP11-12A20.7,
POTEKP, RP4-803A2.1, RPL4P3, RP11-467L13.4, RP13-75G22.1, TTC4P1, RANP4, RP11-438L7.3, CCT5P2, RPL35P5, RIOK3P1, HNRNPA1P8, RP11-618P17.4, COP1P1, ACTG1P21, ACTBP11, HNRNPA1P43, RPL10P1, RPL18P13, RP11-759L5.2, RP11-295H24.3, EEF1A1P16, RP11-322A17.1, LGMNP1, RP11-804H8.5,
HNRNPA1P46, PDIA3P1, CTB-85P21.1, AC009413.2, R3HDM2P2, RP11-325P15.2, ANP32AP1, AC099535.4, FCF1P4, AC013470.6, RP11-676M6.1, RP11-492I2.1, AC069368.3, VWA8P1, CHCHD3P3, RP11-471G13.2, TMED10P1, HSP90B2P, PNKDP1, RPL17P20, RPL36AP6, HSP90AB3P, RP11-440K22.1, ABHD17AP4, RP11-215P8.1,
RP1-144F13.4, RP11-490K7.1, CAP1P2, VDAC1P10, RP11-369G6.2, RP3-406A7.3, RHBDF1P1, RPL10L, TUBB8, RP11-538P18.1, EEF1A1P12, RP11-389O22.4, TECRP2, RP11-344L21.1, RP11-296A18.5, RP11-147K6.2, ERP29P1, CTD-2061E19.1, HOXB13, RPS7P11, RNFT1P3, EIF2S2P4, SUCLA2P3, LONRF3, DYNLL1P3,
CTB-95D12.1, GOT2P3, FRG1, GLDCP1, DAZAP2P1, RP11-524L6.2, EIF3EP1, TCP1P1, PA2G4P2, RP1-182O16.1, EIF2S2P3, ACTR3P3, RP4-775C13.1, RPS23P7, HNRNPKP1, AC005077.7, YWHABP1, PTGES3P1, RP11-204K16.1, RP11-123M21.2, TMEM229A, RPSAP11, RANP6, KB-1205A7.1, RPL7P5,
RPSAP28, RPS7P6, SNRPCP8, RP5-934G17.6, C1DP2, RP11-32B5.1, PEBP1P2, PHOX2A, NPM1P8, RP11-446E9.1, EIF5P1, UBA52P5, NPM1P49, GLUD2, CHCHD4P4, ARL6IP1P1, B3GNT2P1, CHUK, RPS4XP19, ALDOAP1, RP11-829H16.2, CTD-2643K12.1, RP11-388B24.4, PCNPP3, RP3-467N11.2,
RP3-432I18.1, EEF1A1P17, IMMTP1, PRR13P4, RPL7AP60, OLA1P1, HNRNPH1P2, PTBP1P, RP11-347H15.2, PTMAP1, MTRNR2L13, CTD-2122P11.1, RP3-406A7.1, RPS4XP10, CBX3P5, AC092569.2, RPS15AP9, AC009263.2, AC079753.5, CBX3P4, AC104076.2, SLC25A5P8, GAPDHP41, HSP90AB7P, RP11-124D2.7
